Organism: Saccharomyces cerevisiae S288C
Source: Saccharomyces Genome Database phenotype annotations

Genes whose perturbation gives this phenotype (1):
- PLB2 (lysophospholipase): null, classical genetics, cells incubated for 18h in YEPD media PMID:10497163

Phenotype: resistance to chemicals: decreased (lysophosphatidylcholine)
Parent terms: is a resistance to chemicals: decreased
